Disease: Lipoic acid synthetase deficiency
Species: Homo sapiens
Database: Orphanet rare diseases and associated genes
Description: A rare neurometabolic disease characterized by a neonatal onset of seizures (often intractable), muscular hypotonia, feeding difficulties (poor sucking and/or swallowing) and mild to severe psychomotor delay, associated with nonketotic hyperglycinemia typically revealed by biochemical analysis. Respiratory problems (apnea, acute respiratory acidosis), lethargy, hearing loss, microcephaly and spasticity with pyramidal signs may also be associated.
Identifier: ORPHA:401859
Parent terms: is a Lipoic acid biosynthesis defect; is a Neurometabolic disease; is a Mitochondrial disease with epilepsy

Associated genes (1):
- LIAS (lipoic acid synthetase): disease-causing germline mutation(s), PMID:24334290 PMID:24777537
